Organism: Homo sapiens
Source: miEAA, GO Annotations indirect mature

microRNAs (59):
hsa-miR-3136-5p, hsa-miR-1260b, hsa-miR-4433a-3p, hsa-miR-3125, hsa-miR-4309, hsa-miR-4466, hsa-miR-383-5p, hsa-miR-222-3p, hsa-miR-935, hsa-miR-186-5p, hsa-miR-4639-5p, hsa-miR-199b-5p, hsa-miR-583, hsa-miR-21-5p, hsa-miR-1301-3p, hsa-miR-4439, hsa-miR-877-3p, hsa-miR-3667-5p, hsa-miR-4735-3p, hsa-miR-1276, hsa-miR-5702, hsa-miR-18b-5p, hsa-miR-4768-3p, hsa-miR-526b-3p, hsa-miR-4746-3p,
hsa-miR-943, hsa-miR-3185, hsa-miR-4731-3p, hsa-miR-18a-5p, hsa-miR-26a-5p, hsa-miR-675-5p, hsa-miR-4726-3p, hsa-miR-4294, hsa-miR-5002-3p, hsa-miR-106b-5p, hsa-miR-196a-5p, hsa-miR-3916, hsa-miR-4801, hsa-miR-92a-3p, hsa-miR-3658, hsa-miR-1289, hsa-miR-155-5p, hsa-miR-1827, hsa-miR-7977, hsa-miR-4311, hsa-miR-6859-5p, hsa-miR-100-5p, hsa-miR-4772-5p, hsa-miR-383-3p, hsa-miR-26b-5p,
hsa-miR-4284, hsa-miR-1296-5p, hsa-miR-3198, hsa-miR-361-3p, hsa-miR-24-3p, hsa-miR-361-5p, hsa-miR-199a-5p, hsa-miR-296-3p, hsa-miR-193b-3p

microRNA set: regulation of protein localization to chromatin (GO:1905634)
